microRNA set: LMOD1
Species: Homo sapiens
Database: miEAA, miRTarBase mature

microRNAs (1):
- hsa-miR-335-5p
